Retinal ischemia
Homo sapiens, DisGeNET, all sources

UMLS: C0162291
Class: Pathologic Function

Score 0.1 to 0.3 (7):
- HIF1A (hypoxia inducible factor 1 subunit alpha)
- HMOX1 (heme oxygenase 1)
- MMP9 (matrix metallopeptidase 9)
- PTGER4 (prostaglandin E receptor 4)
- THY1 (Thy-1 cell surface antigen)
- VEGFA (vascular endothelial growth factor A)
- NGB (neuroglobin)
